THP-1
Homo sapiens, Harmonizome dataset COSMIC Cell Line Gene Mutation Profiles

Set type: cell line
Association: gene-cell line associations by mutation of gene in cell line
Measurement: gene mutation by data aggregation

Genes (435):
ARPC1A, ADAMTS1, PCDHB8, WDR11, TYRO3, HPR, TLX3, HTR1B, IFNL3, ZBTB5, ABCB4, PHF20, PSMC4, PARP9, TP53, PANX1, CLCN2, PCDHB15, WASH4P, EIF2AK4, ANKHD1-EIF4EBP3, HERC2, OR4K15, ZFPM2, BCL9,
ZNF234, PLEKHH2, FLT4, SNW1, RSF1, FZD10, H3-4, MIER2, SLC45A2, ATP2A3, COL5A3, COL4A3, CADPS2, ZBTB17, SNAP29, SCN7A, FREM1, GTF2H4, MLH3, KIAA1217, MECP2, IL1RAPL2, CCN6, LILRA4, WDR59,
SLC22A20P, FAT4, CCDC88C, MEF2A, AURKAIP1, FANCG, DMBT1, NCSTN, PIK3R3, EPN3, ST6GAL1, CDK18, BTK, TCF20, TRMT2B, TIRAP, HOXB8, CRYBG2, CDK14, TTF2, ADAM2, OR4C15, CCDC86, CEACAM16, PPARD,
SLC12A6, MAF1, RECQL5, ZC3H18, DDX1, TRPM2, ALDH1L2, TNFRSF4, PHTF2, ATG9B, EPPK1, RHD, PISD, NCOR2, ARID4B, DSPP, KIAA0408, ARHGAP12, EVX2, ZNF385A, ASIC3, SNAPC4, CAMSAP1, GABRA1, ACAP2,
AMH, TTC22, AHNAK2, MARCO, SLC9A1, SLC37A4, QRFPR, IFI35, DNAH8, MSH3, SOX10, CACNA1D, KCNJ12, DHX37, PRRC2C, LRBA, CCDC87, CCDC60, PITPNM2, UNC13D, LACRT, ADCK1, HMGXB3, AFMID, TSPEAR,
STRN3, ELOA3DP, DYDC2, SLC25A15, HMGB2, STAB2, SOX8, COPB2, ABCA3, CFHR3, FAT1, ENTREP3, ANP32CP, ZNF878, RAPGEF5, ATG2B, PLK2, TACR2, ACOT2, DDX24, ABCD4, MINK1, HLA-C, TM4SF18, OR4D2,
PIK3AP1, NAMPTP1, RAB3D, AMER2, ACCSL, ARID1A, WASL, ANKHD1, ZNF317, BAIAP2L1, PDE6B, SMC3, UBE3C, KCNN1, ATP11A, RETSAT, HRNR, ARHGAP32, USP49, UNKL, CUZD1, INPP4A, EPHB6, OTOA, PLIN4,
TENM4, PREPL, TRIM7, GOLGA8IP, GPR179, SCO2, ATF1, GAA, KARS1, TCHH, LILRB3, SAMD4B, PANK2, ANKRD55, SNPH, RIMBP2, LARS1, TTC28, ZNF343, ERVW-1, SGTA, SLC29A2, JADE2, UMPS, C3,
WDFY3, WDR70, CNTNAP5, CRYM, SYN2, BCAR3, MYL5, APBA3, TTYH2, ANKRD18A, NFATC2, SLC47A2, RBM34, GAL3ST4, F8, ITGA4, ALDH1A3, UBE3D, FBN2, ENPEP, USP45, PICALM, MACF1, MUC2, HHATL,
ATP1A4, GTF3A, HNRNPAB, TEX15, ZFY, PMM2, PTPRD, IGF2R, KRTAP10-4, RNASE1, NEBL, WDR19, OR2T2, CRYBG1, MMP12, NCAM2, APOD, TBC1D2, APLNR, LARP4B, OR5W2, FHOD1, ORC3, MOCOS, SCRN3,
SYBU, BPTF, ZNF426, WFDC8, PITPNM1, CD36, NPTN, CYP11B2, CSHL1, SPDYA, ATM, SPINK13, FNDC1, RASAL3, FKBP7, TNFSF13B, EPHA2, TJP1, TRAF3IP2, RSPH10B2, THSD7A, CARS1, TSSK2, PVR, RP1L1,
NFRKB, BOD1L1, RASAL2, ZDBF2, MYO7B, SLIT1, CHCHD5, FAR2, SNED1, FCGR1A, NOTCH1, TECTA, MUC5AC, SIRT3, SPIN4, BSN, HSD17B8, KCNK4, DROSHA, OXA1L, TNFRSF25, TPST2, CDKL4, MUC12, EYS,
SIPA1L1, EP400, LYPD6B, DNAH2, TCOF1, YY1AP1, MKLN1, TMEM132A, ZNF175, TNFRSF6B, TACR1, ZYG11B, NRAS, CC2D2A, RNF213, MYEOV, RPGRIP1, PPP2R5C, OTOP1, HSPA1L, GARIN1A, CYFIP2, COL9A3, NUP42, FECH,
MAP1B, ESRP1, ZAP70, CCDC117, ELN, SLCO4C1, NYAP2, BCAT1, MAS1, AFDN, ARAP2, CDC42BPA, VPS50, COPG2, CDC42BPB, ANKRD36, M6PR, GRB2, PALB2, EYA1, CSMD1, ZBTB10, CSK, SLC26A2, DUOX1,
SSBP4, INKA2, CCDC141, MIA, IMPDH1, CD300LF, GABRR1, ALS2, SPTBN4, NSUN5, PBX2, TGFBR3, PCDHB7, MELK, AGPAT5, PPT2, HPS4, SLC22A7, USH2A, POGLUT1, SLC22A8, LINGO1, IBA57, SBF2, ARHGEF12,
ANKS3, CXCL3, VWF, CCIN, TUBB7P, ASB13, GRTP1, CHTF18, PCDHGA6, TNFRSF17, ZDHHC3, PHETA1, ST14, CELSR1, NUTM2B, FANCD2, RGS3, ATOSA, SEC31A, KMT2C, OR2B6, MC5R, PGM2L1, G6PD, IFT172,
PYGL, TGFB2, OR5T2, DOP1B, SIPA1, EPC2, KDM5B, RAD51D, PRRC2A, IQGAP3, ARHGAP31, VPS13D, KLHL36, SLC13A3, MATN4, CDH13, SCN3A, COL12A1, MUC5B, ST6GALNAC5, PMEL, MUC4, DGCR6, PRDM13, SMC4,
GABRB3, SLC2A6, PKD1, DYNLT4, CMTM4, CYP1B1, RGMA, TOP3A, SAMD9, TSPAN15
